# BLOC-1 complex (GO:0031083)

Organism: Homo sapiens
Source: miEAA, GO Annotations indirect mature

microRNAs (273):
hsa-let-7b-5p, hsa-miR-1-3p, hsa-miR-101-3p, hsa-miR-105-5p, hsa-miR-106a-5p, hsa-miR-106b-5p, hsa-miR-10a-5p, hsa-miR-1179, hsa-miR-1193, hsa-miR-1207-5p, hsa-miR-1224-3p, hsa-miR-1225-3p, hsa-miR-1228-3p, hsa-miR-1233-3p, hsa-miR-124-3p, hsa-miR-1247-3p, hsa-miR-1260a, hsa-miR-1260b, hsa-miR-1268a, hsa-miR-1268b, hsa-miR-1277-5p, hsa-miR-128-3p, hsa-miR-1286, hsa-miR-1292-3p, hsa-miR-1293,
hsa-miR-1297, hsa-miR-130a-3p, hsa-miR-130b-3p, hsa-miR-143-5p, hsa-miR-147a, hsa-miR-148a-3p, hsa-miR-148b-3p, hsa-miR-150-5p, hsa-miR-152-3p, hsa-miR-17-5p, hsa-miR-181a-5p, hsa-miR-181b-5p, hsa-miR-181c-5p, hsa-miR-181d-5p, hsa-miR-1825, hsa-miR-1827, hsa-miR-186-3p, hsa-miR-186-5p, hsa-miR-1909-3p, hsa-miR-190a-3p, hsa-miR-1915-3p, hsa-miR-192-5p, hsa-miR-194-3p, hsa-miR-196a-3p, hsa-miR-199a-3p,
hsa-miR-199b-3p, hsa-miR-19b-3p, hsa-miR-203b-3p, hsa-miR-204-5p, hsa-miR-20a-5p, hsa-miR-20b-5p, hsa-miR-211-5p, hsa-miR-214-5p, hsa-miR-215-5p, hsa-miR-218-5p, hsa-miR-219a-2-3p, hsa-miR-222-5p, hsa-miR-2278, hsa-miR-2392, hsa-miR-23b-3p, hsa-miR-25-5p, hsa-miR-26a-5p, hsa-miR-26b-5p, hsa-miR-301a-3p, hsa-miR-301b-3p, hsa-miR-302a-3p, hsa-miR-302b-3p, hsa-miR-302c-3p, hsa-miR-302d-3p, hsa-miR-302e,
hsa-miR-30b-5p, hsa-miR-30c-5p, hsa-miR-31-3p, hsa-miR-31-5p, hsa-miR-3120-5p, hsa-miR-3123, hsa-miR-3127-3p, hsa-miR-3129-5p, hsa-miR-3133, hsa-miR-3138, hsa-miR-3155a, hsa-miR-3155b, hsa-miR-3160-3p, hsa-miR-3165, hsa-miR-3176, hsa-miR-3187-3p, hsa-miR-3190-5p, hsa-miR-323a-5p, hsa-miR-328-3p, hsa-miR-329-3p, hsa-miR-330-3p, hsa-miR-335-3p, hsa-miR-340-3p, hsa-miR-3612, hsa-miR-362-3p,
hsa-miR-363-5p, hsa-miR-3664-5p, hsa-miR-3665, hsa-miR-3666, hsa-miR-3672, hsa-miR-372-3p, hsa-miR-373-3p, hsa-miR-378a-3p, hsa-miR-3925-5p, hsa-miR-3926, hsa-miR-3929, hsa-miR-3935, hsa-miR-3940-3p, hsa-miR-3941, hsa-miR-3944-5p, hsa-miR-3976, hsa-miR-3977, hsa-miR-4252, hsa-miR-4257, hsa-miR-4287, hsa-miR-4295, hsa-miR-4303, hsa-miR-4307, hsa-miR-4327, hsa-miR-4422,
hsa-miR-4435, hsa-miR-4438, hsa-miR-4465, hsa-miR-4468, hsa-miR-4476, hsa-miR-4477b, hsa-miR-4478, hsa-miR-4483, hsa-miR-4487, hsa-miR-4520-3p, hsa-miR-4522, hsa-miR-4524a-3p, hsa-miR-4537, hsa-miR-454-3p, hsa-miR-455-3p, hsa-miR-4649-3p, hsa-miR-4670-3p, hsa-miR-4676-5p, hsa-miR-4680-5p, hsa-miR-4684-5p, hsa-miR-4685-3p, hsa-miR-4695-5p, hsa-miR-4701-5p, hsa-miR-4714-3p, hsa-miR-4722-5p,
hsa-miR-4726-3p, hsa-miR-4731-5p, hsa-miR-4736, hsa-miR-4755-3p, hsa-miR-4763-3p, hsa-miR-4768-3p, hsa-miR-4771, hsa-miR-4781-3p, hsa-miR-4786-5p, hsa-miR-4789-3p, hsa-miR-4789-5p, hsa-miR-4796-3p, hsa-miR-484, hsa-miR-485-5p, hsa-miR-500a-5p, hsa-miR-5011-5p, hsa-miR-506-3p, hsa-miR-5088-3p, hsa-miR-5089-5p, hsa-miR-512-3p, hsa-miR-5186, hsa-miR-519d-3p, hsa-miR-520a-3p, hsa-miR-520b-3p, hsa-miR-520c-3p,
hsa-miR-520d-3p, hsa-miR-520e-3p, hsa-miR-520g-3p, hsa-miR-520h, hsa-miR-526b-3p, hsa-miR-532-3p, hsa-miR-548az-5p, hsa-miR-548m, hsa-miR-548n, hsa-miR-548s, hsa-miR-548t-5p, hsa-miR-558, hsa-miR-5580-3p, hsa-miR-5589-5p, hsa-miR-561-3p, hsa-miR-562, hsa-miR-5683, hsa-miR-5697, hsa-miR-570-3p, hsa-miR-5702, hsa-miR-575, hsa-miR-576-3p, hsa-miR-588, hsa-miR-595, hsa-miR-603,
hsa-miR-605-3p, hsa-miR-619-5p, hsa-miR-627-3p, hsa-miR-636, hsa-miR-638, hsa-miR-6499-3p, hsa-miR-650, hsa-miR-6501-3p, hsa-miR-6504-3p, hsa-miR-6506-5p, hsa-miR-6510-3p, hsa-miR-6514-3p, hsa-miR-6516-3p, hsa-miR-6516-5p, hsa-miR-665, hsa-miR-6722-3p, hsa-miR-6745, hsa-miR-6746-5p, hsa-miR-6748-5p, hsa-miR-6749-3p, hsa-miR-6756-3p, hsa-miR-6756-5p, hsa-miR-6764-5p, hsa-miR-6766-5p, hsa-miR-6771-3p,
hsa-miR-6771-5p, hsa-miR-6778-3p, hsa-miR-6781-5p, hsa-miR-6784-3p, hsa-miR-6790-3p, hsa-miR-6795-3p, hsa-miR-6798-5p, hsa-miR-6807-5p, hsa-miR-6808-5p, hsa-miR-6811-3p, hsa-miR-6814-5p, hsa-miR-6818-5p, hsa-miR-6821-3p, hsa-miR-6826-3p, hsa-miR-6827-3p, hsa-miR-6832-3p, hsa-miR-6840-3p, hsa-miR-6843-3p, hsa-miR-6848-3p, hsa-miR-6849-3p, hsa-miR-6858-3p, hsa-miR-6862-3p, hsa-miR-6864-3p, hsa-miR-6876-5p, hsa-miR-6877-5p,
hsa-miR-6884-5p, hsa-miR-6887-3p, hsa-miR-6888-3p, hsa-miR-6893-5p, hsa-miR-7-5p, hsa-miR-7151-3p, hsa-miR-7158-3p, hsa-miR-7160-5p, hsa-miR-7162-3p, hsa-miR-7853-5p, hsa-miR-7856-5p, hsa-miR-8065, hsa-miR-8071, hsa-miR-8485, hsa-miR-873-5p, hsa-miR-876-3p, hsa-miR-93-5p, hsa-miR-936, hsa-miR-937-5p, hsa-miR-939-3p, hsa-miR-940, hsa-miR-942-5p, hsa-miR-95-5p
